Organism: Xenopus laevis
Source: Gene Ontology annotations
Aspect: molecular function
Evidence codes: IEA electronic annotation

Genes annotated directly: enables, IEA (7):
npbwr1.L oprd1.L oprd1.S oprl1.L oprl1.S oprm1.L oprm1.S

GO term: G protein-coupled opioid receptor activity
Combining with an opioid (any narcotic derived from or resembling opium), and transmitting the signal across the membrane by activating an associated G-protein.
Identifier: GO:0004985
Parent terms: is a G protein-coupled receptor activity
Child terms with annotated genes: nociceptin receptor activity (2); beta-endorphin receptor activity (2)
